Organism: Homo sapiens
Source: Enrichr library Orphanet Augmented 2021
Set type: genes associated with a disease
Resource: http://www.orphadata.org/

Genes (101):
- DDX19A (DEAD-box helicase 19A)
- CHD8 (chromodomain helicase DNA binding protein 8)
- TSR1 (TSR1 ribosome maturation factor)
- CKAP5 (cytoskeleton associated protein 5)
- MCM4 (minichromosome maintenance complex component 4)
- PPAT (phosphoribosyl pyrophosphate amidotransferase)
- PFAS (phosphoribosylformylglycinamidine synthase)
- EXOSC2 (exosome component 2)
- TCOF1 (treacle ribosome biogenesis factor 1)
- PRKDC (protein kinase, DNA-activated, catalytic subunit)
- EPRS1 (glutamyl-prolyl-tRNA synthetase 1)
- OGFOD1 (2-oxoglutarate and iron dependent oxygenase domain containing 1)
- DROSHA (drosha ribonuclease III)
- CAPRIN1 (cell cycle associated protein 1)
- POLA1 (DNA polymerase alpha 1, catalytic subunit)
- NAA25 (N-alpha-acetyltransferase 25, NatB auxiliary subunit)
- ACACA (acetyl-CoA carboxylase alpha)
- LARS1 (leucyl-tRNA synthetase 1)
- NUP93 (nucleoporin 93)
- TUBGCP4 (tubulin gamma complex component 4)
- SSRP1 (structure specific recognition protein 1)
- POLR1G (RNA polymerase I subunit G)
- PDCD11 (programmed cell death 11)
- ILF3 (interleukin enhancer binding factor 3)
- ANKRD17 (ankyrin repeat domain 17)
- ELP1 (elongator acetyltransferase complex subunit 1)
- CSE1L (chromosome segregation 1 like)
- CAD (carbamoyl-phosphate synthetase 2, aspartate transcarbamylase, and dihydroorotase)
- WDR3 (WD repeat domain 3)
- ANAPC1 (anaphase promoting complex subunit 1)
- SART3 (spliceosome associated factor 3, U4/U6 recycling protein)
- DHX33 (DEAH-box helicase 33)
- MCM8 (minichromosome maintenance 8 homologous recombination repair factor)
- XPO5 (exportin 5)
- MDN1 (midasin AAA ATPase 1)
- GEMIN5 (gem nuclear organelle associated protein 5)
- TP53BP1 (tumor protein p53 binding protein 1)
- GART (phosphoribosylglycinamide formyltransferase, phosphoribosylglycinamide synthetase, phosphoribosylaminoimidazole synthetase)
- IPO5 (importin 5)
- BAZ1B (bromodomain adjacent to zinc finger domain 1B)
- TCERG1 (transcription elongation regulator 1)
- PARG (poly(ADP-ribose) glycohydrolase)
- SUPT16H (SPT16 homolog, facilitates chromatin remodeling subunit)
- DDB1 (damage specific DNA binding protein 1)
- RBM28 (RNA binding motif protein 28)
- POLR3B (RNA polymerase III subunit B)
- BMS1 (BMS1 ribosome biogenesis factor)
- LARP1 (La ribonucleoprotein 1, translational regulator)
- PUS7 (pseudouridine synthase 7)
- ZKSCAN2 (zinc finger with KRAB and SCAN domains 2)
- POLR1B (RNA polymerase I subunit B)
- WDHD1 (WD repeat and HMG-box DNA binding protein 1)
- DNA2 (DNA replication helicase/nuclease 2)
- RPL7L1 (ribosomal protein L7 like 1)
- NUP133 (nucleoporin 133)
- POLR1A (RNA polymerase I subunit A)
- PRPF8 (pre-mRNA processing factor 8)
- RRP1B (ribosomal RNA processing 1B)
- ZNF286A (zinc finger protein 286A)
- IPO9 (importin 9)
- DHX57 (DExH-box helicase 57)
- URB1 (URB1 ribosome biogenesis factor)
- NCBP1 (nuclear cap binding protein subunit 1)
- XPOT (exportin for tRNA)
- IARS1 (isoleucyl-tRNA synthetase 1)
- RPGRIP1L (RPGRIP1 like)
- DYNC1H1 (dynein cytoplasmic 1 heavy chain 1)
- NUP188 (nucleoporin 188)
- KPNB1 (karyopherin subunit beta 1)
- PAICS (phosphoribosylaminoimidazole carboxylase and phosphoribosylaminoimidazolesuccinocarboxamide synthase)
- SNRNP200 (small nuclear ribonucleoprotein U5 subunit 200)
- NAT10 (N-acetyltransferase 10)
- NAA15 (N-alpha-acetyltransferase 15, NatA auxiliary subunit)
- UTP20 (UTP20 small subunit processome component)
- EMC1 (ER membrane protein complex subunit 1)
- WDR12 (WD repeat domain 12)
- GCN1 (GCN1 activator of EIF2AK4)
- LRPPRC (leucine rich pentatricopeptide repeat containing)
- GTF3C1 (general transcription factor IIIC subunit 1)
- MSH6 (mutS homolog 6)
- CAND1 (cullin associated and neddylation dissociated 1)
- CHD4 (chromodomain helicase DNA binding protein 4)
- KNOP1 (lysine rich nucleolar protein 1)
- HSP90AB1 (heat shock protein 90 alpha family class B member 1)
- TICRR (TOPBP1 interacting checkpoint and replication regulator)
- DHX9 (DExH-box helicase 9)
- POLR3A (RNA polymerase III subunit A)
- HEATR1 (HEAT repeat containing 1)
- GSTCD (glutathione S-transferase C-terminal domain containing)
- NSD2 (nuclear receptor binding SET domain protein 2)
- GTF3C4 (general transcription factor IIIC subunit 4)
- NUP205 (nucleoporin 205)
- CHAF1B (chromatin assembly factor 1 subunit B)
- NUP155 (nucleoporin 155)
- SMARCC1 (SWI/SNF related BAF chromatin remodeling complex subunit C1)
- LARS2 (leucyl-tRNA synthetase 2, mitochondrial)
- SF3B3 (splicing factor 3b subunit 3)
- HERC2 (HECT and RLD domain containing E3 ubiquitin protein ligase 2)
- DHX30 (DExH-box helicase 30)
- URB2 (URB2 ribosome biogenesis homolog)
- HUWE1 (HECT, UBA and WWE domain containing E3 ubiquitin protein ligase 1)

Gene list: Wiedemann-Rautenstrauch syndrome ORPHA:3455
